# D-bifunctional protein deficiency

Organism: Homo sapiens
Source: Alliance of Genome Resources disease annotations
Evidence codes: IAGP association of genotype and phenotype; IEA electronic annotation

A peroxisomal disease characterized by, in severe cases, infantile-onset of hypotonia, seizures, and abnormal facial features with most dying before age 2 years that has material basis in homozygous or compound heterozygous mutation in the HSD17B4 gene on chromosome 5q2.

Associated genes (1):
- HSD17B4 (hydroxysteroid 17-beta dehydrogenase 4): implicated, IAGP PMID:16385454; IAGP PMID:9345094; IAGP | implicated via orthology, IEA based on Hsd17b4 (Mmu)

Identifier: DOID:0090031
Synonyms: 17-BETA-HYDROXYSTEROID DEHYDROGENASE IV DEFICIENCY; DBP deficiency; PBFE DEFICIENCY; peroxisomal bifunctional enzyme deficiency
Parent terms: is a 17-beta hydroxysteroid dehydrogenase 3 deficiency; is a peroxisomal disease
